# Abnormal Skin Coloration MP:0011239

Organism: Mus musculus
Source: Enrichr library MGI Mammalian Phenotype Level 4 2024
Set type: genes associated with a phenotype
Resource: http://www.informatics.jax.org/

Genes (81):
- Lrrfip1 (leucine rich repeat (in FLII) interacting protein 1)
- Tbccd1 (TBCC domain containing 1)
- Mgrn1 (mahogunin, ring finger 1)
- Kyat1 (kynurenine aminotransferase 1)
- Dnah1 (dynein, axonemal, heavy chain 1)
- Gpr173 (G-protein coupled receptor 173)
- Pfdn5 (prefoldin 5)
- S1pr3 (sphingosine-1-phosphate receptor 3)
- Igfbp7 (insulin-like growth factor binding protein 7)
- Gdpd5 (glycerophosphodiester phosphodiesterase domain containing 5)
- Casp14 (caspase 14)
- Ddx39a (DEAD box helicase 39a)
- Eif4enif1 (eukaryotic translation initiation factor 4E nuclear import factor 1)
- Enpp1 (ectonucleotide pyrophosphatase/phosphodiesterase 1)
- Dact2 (dishevelled-binding antagonist of beta-catenin 2)
- Rps19bp1 (ribosomal protein S19 binding protein 1)
- Svep1 (sushi, von Willebrand factor type A, EGF and pentraxin domain containing 1)
- Msmb (beta-microseminoprotein)
- Btbd16 (BTB domain containing 16)
- Krt26 (keratin 26)
- Anapc13 (anaphase promoting complex subunit 13)
- Itgb8 (integrin beta 8)
- BUB1B-PAK6
- Ubxn7 (UBX domain protein 7)
- Tas2r142-ps5 (taste receptor, type 2, member 142, pseudogene 5)
- Wbp1l (WW domain binding protein 1 like)
- Cox7c (cytochrome c oxidase subunit 7C)
- Lrrc51 (leucine rich repeat containing 51)
- Il12rb1 (interleukin 12 receptor, beta 1)
- Spred1 (sprouty protein with EVH-1 domain 1, related sequence)
- Psca (prostate stem cell antigen)
- Ndufs7 (NADH:ubiquinone oxidoreductase core subunit S7)
- Galntl5 (UDP-N-acetyl-alpha-D-galactosamine:polypeptide N-acetylgalactosaminyltransferase-like 5)
- Ccnt2 (cyclin T2)
- Fmnl3 (formin-like 3)
- Gjb3 (gap junction protein, beta 3)
- Zfp148 (zinc finger protein 148)
- Nek10 (NIMA (never in mitosis gene a)- related kinase 10)
- Mir100 (microRNA 100)
- Lamtor5 (late endosomal/lysosomal adaptor, MAPK and MTOR activator 5)
- Zfp609 (zinc finger protein 609)
- Enkur (enkurin, TRPC channel interacting protein)
- C8ORF58
- Chrna5 (cholinergic receptor, nicotinic, alpha polypeptide 5)
- Foxj3 (forkhead box J3)
- Itsn1 (intersectin 1 (SH3 domain protein 1A))
- Sbk1 (SH3-binding kinase 1)
- C11ORF97
- Ldlrad1 (low density lipoprotein receptor class A domain containing 1)
- Mogs (mannosyl-oligosaccharide glucosidase)
- Gstm4 (glutathione S-transferase, mu 4)
- Mmp15 (matrix metallopeptidase 15)
- Trib1 (tribbles pseudokinase 1)
- Tm4sf5 (transmembrane 4 superfamily member 5)
- Qsox1 (quiescin Q6 sulfhydryl oxidase 1)
- Axin2 (axin 2)
- ZNF831
- ZNF395
- Afg2a (AFG2 AAA ATPase homolog A)
- Zscan21 (zinc finger and SCAN domain containing 21)
- Tarbp1 (TAR RNA binding protein 1)
- Mmp11 (matrix metallopeptidase 11)
- Inpp5a (inositol polyphosphate-5-phosphatase A)
- Ppara (peroxisome proliferator activated receptor alpha)
- Irx6 (Iroquois homeobox 6)
- Jtb (jumping translocation breakpoint)
- Nanos2 (nanos C2HC-type zinc finger 2)
- Zfp91 (zinc finger protein 91)
- Smarcb1 (SWI/SNF related BAF chromatin remodeling complex subunit B1)
- Anapc15 (anaphase promoting complex C subunit 15)
- Kif2c (kinesin family member 2C)
- Frmd4b (FERM domain containing 4B)
- Ash2l (ASH2 like histone lysine methyltransferase complex subunit)
- Hibadh (3-hydroxyisobutyrate dehydrogenase)
- Aph1a (aph1 homolog A, gamma secretase subunit)
- Agap1 (ArfGAP with GTPase domain, ankyrin repeat and PH domain 1)
- Cilp (cartilage intermediate layer protein, nucleotide pyrophosphohydrolase)
- Flywch1 (FLYWCH-type zinc finger 1)
- Cox5b (cytochrome c oxidase subunit 5B)
- Myh10 (myosin, heavy polypeptide 10, non-muscle)
- Gys1 (glycogen synthase 1, muscle)
